IFT27 (Homo sapiens): relations recorded in curated interaction databases

IFT27 interacts with ABCB6 (BioGRID) [PMID 33961781]; AKAP8L (IntAct) [PMID 27173435]; ALDH3A2 (IntAct) [PMID 27173435]; ARL13B (BioGRID) [PMID 33961781]; ATP2B3 (BioGRID) [PMID 33961781]; ATP7A (BioGRID) [PMID 33961781]; B3GNT2 (BioGRID) [PMID 33961781]; BICD1 (BioGRID) [PMID 28718761]; CCDC85B (HPRD) [PMID 16189514]; CHP1 (IntAct) [PMID 27173435]; CLN6 (IntAct) [PMID 27173435]; CLUAP1 (IntAct/BioGRID) [PMID 27173435, 29615496, 33961781]; DNAJB6 (IntAct) [PMID 27173435]; FAS (BioGRID) [PMID 33961781]; GGT7 (IntAct) [PMID 27173435]; GOLGA2 (IntAct/BioGRID) [PMID 25416956]; GPR50 (BioGRID) [PMID 33961781]; HAX1 (IntAct) [PMID 27173435]; HK1 (IntAct) [PMID 27173435]; HOOK1 (BioGRID) [PMID 28718761]; HOOK3 (BioGRID) [PMID 28718761]; HSPA6 (IntAct) [PMID 27173435]; IFT172 (IntAct/BioGRID) [PMID 27173435, 33961781]; IFT20 (IntAct/BioGRID) [PMID 27173435, 33961781]; IFT22 (IntAct/BioGRID) [PMID 27173435, 33961781].
IFT27 interacts with IFT25 (IntAct/BioGRID/HPRD) [PMID 16189514, 25416956, 27173435, 31515488, 32296183, 33961781 and 2 more]; IFT46 (IntAct/BioGRID) [PMID 27173435, 33961781]; IFT52 (IntAct/BioGRID) [PMID 27173435, 33961781]; IFT56 (IntAct/BioGRID) [PMID 27173435, 33961781]; IFT57 (IntAct/BioGRID) [PMID 27173435, 33961781]; IFT70A (IntAct/BioGRID) [PMID 27173435, 28514442, 33961781]; IFT70B (IntAct/BioGRID) [PMID 27173435, 33961781]; IFT74 (IntAct/BioGRID) [PMID 27173435, 33961781]; IFT80 (IntAct/BioGRID) [PMID 27173435, 33961781]; IFT81 (IntAct/BioGRID) [PMID 27173435, 33961781]; IFT88 (IntAct/BioGRID) [PMID 27173435, 33961781]; KATNIP (IntAct) [PMID 26714646]; KXD1 (HPRD) [PMID 16189514]; LAMP2 (IntAct) [PMID 27173435]; LCA5 (IntAct/BioGRID) [PMID 26638075, 27173435]; MAD2L1 (IntAct) [PMID 27173435]; MAIP1 (IntAct) [PMID 27173435]; MTMR4 (BioGRID) [PMID 33961781]; MYG1 (BioGRID) [PMID 35831314]; NME3 (IntAct) [PMID 27173435]; PRDX5 (BioGRID) [PMID 22939629]; PRKN (BioGRID) [PMID 35987950]; RAP1GDS1 (IntAct) [PMID 27173435]; RECQL4 (BioGRID) [PMID 29229926]; RHBDD2 (IntAct/BioGRID) [PMID 27173435].
IFT27 interacts with RHOXF2 (HPRD) [PMID 16189514]; RPP38 (BioGRID) [PMID 33961781]; SBF1 (BioGRID) [PMID 27432908]; SCLT1 (IntAct/BioGRID) [PMID 26638075]; SDF4 (IntAct) [PMID 27173435]; SETX (BioGRID) [PMID 33961781]; SFXN4 (IntAct) [PMID 27173435]; SLC25A13 (IntAct) [PMID 27173435]; SLC35E1 (IntAct) [PMID 27173435]; SLC3A2 (IntAct) [PMID 27173435]; SLC7A11 (IntAct) [PMID 27173435]; SLC7A5 (IntAct) [PMID 27173435]; SMC6 (IntAct/BioGRID) [PMID 27173435]; SPTLC1 (IntAct) [PMID 27173435]; SSR4 (IntAct) [PMID 27173435]; TAF1 (BIND) [PMID 12808131]; TMEM165 (IntAct) [PMID 27173435]; TRAF3IP1 (IntAct/BioGRID) [PMID 27173435, 33961781]; TUBB4B (IntAct) [PMID 27173435]; TUBB6 (IntAct) [PMID 27173435]; UBXN10 (BioGRID) [PMID 26389662]; WDCP (BioGRID) [PMID 33961781]; XPOT (IntAct) [PMID 27173435].
IFT27 is in a complex with CLUAP1 (IntAct) [PMID 14681455, 22118932, 23945166, 26498262, 26980730, 29272450]; IFT172 (IntAct/CORUM) [PMID 14681455, 22118932, 23945166, 26498262, 26980730, 29272450]; IFT20 (IntAct/CORUM) [PMID 14681455, 22118932, 23945166, 26498262, 26980730, 29272450]; IFT22 (IntAct/CORUM) [PMID 14681455, 22118932, 23945166, 26498262, 26980730, 29272450]; IFT25 (IntAct/CORUM) [PMID 14681455, 22118932, 23945166, 26498262, 26980730, 29272450]; IFT46 (IntAct/CORUM) [PMID 14681455, 22118932, 23945166, 26498262, 26980730, 29272450]; IFT52 (IntAct/CORUM) [PMID 14681455, 22118932, 23945166, 26498262, 26980730, 29272450]; IFT56 (IntAct/CORUM) [PMID 14681455, 22118932, 23945166, 26498262, 26980730, 29272450]; IFT57 (IntAct/CORUM) [PMID 14681455, 22118932, 23945166, 26498262, 26980730, 29272450]; IFT70B (IntAct/CORUM) [PMID 14681455, 22118932, 23945166, 26498262, 26980730, 29272450]; IFT74 (IntAct/CORUM) [PMID 14681455, 22118932, 23945166, 26498262, 26980730, 29272450]; IFT80 (IntAct/CORUM) [PMID 14681455, 22118932, 23945166, 26498262, 26980730, 29272450]; IFT81 (IntAct/CORUM) [PMID 14681455, 22118932, 23945166, 26498262, 26980730, 29272450]; IFT88 (IntAct/CORUM) [PMID 14681455, 22118932, 23945166, 26498262, 26980730, 29272450]; TRAF3IP1 (IntAct/CORUM) [PMID 14681455, 22118932, 23945166, 26498262, 26980730, 29272450].